# papillary adenocarcinoma

Organism: Homo sapiens
Source: Harmonizome dataset DISEASES Text-mining Gene-Disease Association Evidence Scores
Set type: disease
Association: gene-disease associations from automated text-mining of biomedical literature
Measurement: association by text-mining

An adenocarcinoma that derives_from epithelial cells originating in glandular tissue, which form complex papillary structures and exhibit compressive, destructive growth that replaces the normal tissue. (Human Disease Ontology, DOID_3112)

Genes (110):
BRCA1, TP53, NIM1K, KRT20, KRT7, PTGER4, CALB2, ERBB2, KRAS, BRCA2, KRT5, CDC42SE2, TG, NKX2-1, PGR, NRAS, HRAS, CD86, ESR1, MUC5B, MUC2, MUC6, MID1, FETUB, PSME3,
SYP, THBD, ZSCAN1, ZIC3, FUT4, ZP2, PEX2, MZF1, ERV3-1, BPIFA1, AFP, CHGA, DIO1, PCNA, PRKCD, ENO2, WT1, MMP26, LAP3, KRT8, CDX2, ATF3, ALPG, ALPP, ALPL,
MYO5A, PAF1, CTSE, PIP, IFIT1, CCL25, ASL, DDIT4, EGFR, PDLIM7, IQGAP1, KIF5B, MIRLET7B, MLH1, AGPAT1, EPCAM, LXN, THEM4, ANXA4, UPK3A, TAP1, CDC25B, CASP10, KIT, CDH1,
SOX4, HMGA2, STMN1, CA6, MIB1, CR2, FES, B3GAT1, ATP1A2, TIMP4, SNCG, NCAM1, NAPSA, MUC1, ASPA, ARID1A, CDIPT, TP73, REEP5, GNE, PHYH, APRT, HMGA1, GPX3, CDH13,
RPS19, BBS2, C1QBP, ERBB4, S100A4, PAX8, DICER1, CALD1, LPA, HNF1B
